Organism: Rattus norvegicus
Source: Rat Genome Database disease ontology annotations
Evidence codes: ISO sequence orthology

Genes annotated directly (1):
- Figla (folliculogenesis specific bHLH transcription factor): ISO from CTD; ISO from OMIM; ISO from ClinVar PMID:25314148

Disease: primary ovarian insufficiency 6
A primary ovarian insufficiency that has material basis in heterozygous or homozygous mutation in the FIGLA gene on chromosome 2p13.
Identifier: DOID:0080863
Synonyms: FIGLA-RELATED CONDITION; POF6; premature ovarian failure 6
Parent terms: is a autosomal dominant disease; is a primary ovarian insufficiency
